GO term: pseudopodium membrane
Species: Caenorhabditis elegans
Database: Gene Ontology annotations
Description: The portion of the plasma membrane surrounding a pseudopodium.
Identifier: GO:0031260
Parent terms: is a cell projection membrane; part of pseudopodium
Aspect: cellular component
Evidence codes: IDA direct assay; IEA electronic annotation

Genes annotated directly (4):
- ced-1 (Cell death abnormality protein 1): located in, IDA PMID:16740477; IDA PMID:21148288
- fer-1 (C2 domain-containing protein;Sperm vesicle fusion protein fer-1): located in, IDA PMID:16735442
- rab-11.2 (Ras-related protein Rab-25): located in, IEA
- spe-41 (Transient receptor ion channel domain-containing protein): located in, IDA PMID:12914694
